Organism: Gallus gallus
Source: Gene Ontology annotations
Aspect: molecular function
Evidence codes: IBA biological aspect of ancestor; IEA electronic annotation; ISS sequence or structural similarity

Genes annotated directly (10):
- A0A8V0YMA3: enables, IBA; IEA
- CACNA1C: enables, IEA; ISS
- CACNA1S: enables, IEA; ISS
- CACNA2D1: contributes to, IEA | enables, IBA
- CACNB4: contributes to, IEA | enables, IEA
- CACNG2: enables, IEA; IBA
- CACNG4: contributes to, IEA | enables, IEA; IBA
- LOC107050029 (serine/arginine repetitive matrix protein 1-like): contributes to, IEA | enables, IEA
- NCS1 (neuronal calcium sensor 1): enables, ISS
- TMC1 (transmembrane channel like 1): enables, IBA; IEA

Genes annotated directly: enables, IBA (5):
CACHD1, CACNA2D2, CACNA2D3, CACNG3, TMC2

Genes annotated directly: enables, IEA (14):
CACNA1A, CACNA1B, CACNA1D, CACNA1E, CACNA1F, CACNA1G, CACNA1H, CACNA1I, CACNB1, CACNB2, CACNG1, CALHM1, GRM7, TPCN2

Further genes annotated to more specific terms (1):
ANXA2

GO term: voltage-gated calcium channel activity
Enables the transmembrane transfer of a calcium ion by a voltage-gated channel. A voltage-gated channel is a channel whose open state is dependent on the voltage across the membrane in which it is embedded.
Identifier: GO:0005245
Synonyms: depolarization-activated voltage gated calcium channel activity; depolarization-activated voltage-gated calcium channel; depolarization-activated voltage-gated calcium channel activity; voltage gated calcium channel activity; voltage-dependent calcium channel activity; voltage-gated calcium ion channel activity
Parent terms: is a calcium channel activity; is a voltage-gated monoatomic cation channel activity
Child terms with annotated genes: high voltage-gated calcium channel activity (12); low voltage-gated calcium channel activity (5); voltage-gated calcium channel activity involved in cardiac muscle cell action potential (4); voltage-gated calcium channel activity involved in regulation of cytosolic calcium levels (4)
